GO term: P-type calcium transporter activity involved in regulation of presynaptic cytosolic calcium ion concentration
Species: Macaca mulatta
Database: Gene Ontology annotations
Description: A calcium-transporting P-type ATPase activity involved in regulation of presynaptic cytosolic calcium ion concentration.
Identifier: GO:1905056
Synonyms: ATP phosphohydrolase (Ca2+-transporting) involved in regulation of presynaptic cytosolic calcium ion concentration; ATPase-coupled calcium ion transmembrane transporter activity involved in regulation of presynaptic cytosolic calcium levels; Ca(2+)-transporting ATPase activity involved in regulation of presynaptic cytosolic calcium ion concentration; Ca2+-pumping ATPase activity involved in regulation of presynaptic cytosolic calcium ion concentration; Ca2+-transporting ATPase activity involved in regulation of presynaptic cytosolic calcium ion concentration; calcium transporting ATPase activity involved in regulation of presynaptic cytosolic calcium ion concentration
Parent terms: is a P-type calcium transporter activity
Aspect: molecular function
Evidence codes: IEA electronic annotation

Genes annotated directly (1):
- ATP2B3 (ATPase plasma membrane Ca2+ transporting 3): enables, IEA
